# PAPOLA

Organism: Homo sapiens
Source: miEAA, NPInter mature

microRNAs (101):
- hsa-miR-302a-3p
- hsa-miR-758-3p
- hsa-miR-4255
- hsa-miR-4319
- hsa-miR-30d-3p
- hsa-miR-365b-3p
- hsa-miR-512-3p
- hsa-miR-29b-2-5p
- hsa-miR-520f-3p
- hsa-miR-23b-3p
- hsa-miR-365a-3p
- hsa-miR-146b-5p
- hsa-miR-520d-3p
- hsa-miR-188-3p
- hsa-miR-619-3p
- hsa-miR-130a-3p
- hsa-miR-378a-3p
- hsa-miR-544b
- hsa-miR-335-3p
- hsa-miR-520c-3p
- hsa-miR-487a-3p
- hsa-miR-125b-1-3p
- hsa-miR-29a-5p
- hsa-miR-96-5p
- hsa-miR-378b
- hsa-miR-302b-3p
- hsa-miR-3187-3p
- hsa-miR-196b-3p
- hsa-miR-224-5p
- hsa-miR-616-3p
- hsa-miR-376a-3p
- hsa-miR-21-3p
- hsa-miR-135a-5p
- hsa-miR-30e-3p
- hsa-miR-410-3p
- hsa-miR-154-3p
- hsa-miR-520a-3p
- hsa-miR-668-3p
- hsa-miR-200b-3p
- hsa-miR-302d-3p
- hsa-miR-193a-3p
- hsa-miR-376b-3p
- hsa-miR-23c
- hsa-miR-199b-5p
- hsa-miR-200c-3p
- hsa-miR-520b-3p
- hsa-miR-199a-5p
- hsa-miR-374a-3p
- hsa-miR-221-3p
- hsa-miR-1298-5p
- hsa-miR-513a-3p
- hsa-miR-135b-3p
- hsa-miR-30a-3p
- hsa-miR-571
- hsa-miR-34c-5p
- hsa-miR-4282
- hsa-miR-422a
- hsa-miR-429
- hsa-miR-373-3p
- hsa-miR-548d-3p
- hsa-miR-136-3p
- hsa-miR-23a-3p
- hsa-miR-205-3p
- hsa-miR-520e-3p
- hsa-miR-6866-3p
- hsa-miR-4500
- hsa-miR-486-3p
- hsa-miR-520d-5p
- hsa-miR-302e
- hsa-miR-431-5p
- hsa-miR-1321
- hsa-miR-125a-3p
- hsa-miR-490-3p
- hsa-miR-374b-3p
- hsa-miR-155-3p
- hsa-miR-493-5p
- hsa-miR-449c-3p
- hsa-miR-382-5p
- hsa-miR-552-3p
- hsa-miR-590-3p
- hsa-miR-187-3p
- hsa-miR-219a-5p
- hsa-miR-377-3p
- hsa-miR-3167
- hsa-miR-372-3p
- hsa-miR-219a-2-3p
- hsa-miR-182-3p
- hsa-miR-302c-3p
- hsa-miR-877-3p
- hsa-miR-339-5p
- hsa-miR-892b
- hsa-miR-876-5p
- hsa-miR-32-3p
- hsa-miR-711
- hsa-miR-617
- hsa-miR-3157-5p
- hsa-miR-494-3p
- hsa-miR-193b-3p
- hsa-miR-1271-3p
- hsa-miR-378c
- hsa-miR-138-2-3p
